nucleophagy
Danio rerio, Gene Ontology annotations

A form of autophagy, by which damaged or non-essential parts of the nucleus, or even an entire nucleus is degraded.

Identifier: GO:0044804
Synonyms: autophagy of nucleus
Parent terms: is a macroautophagy
Child terms with annotated genes: piecemeal microautophagy of the nucleus (7)
Aspect: biological process
Evidence codes: IBA biological aspect of ancestor

Genes annotated directly: involved in, IBA (4):
- atg3 (autophagy related 3)
- wdr45 (WD repeat domain 45)
- wdr45b (WD repeat domain 45B)
- wipi2 (WD repeat domain, phosphoinositide interacting 2)

Further genes annotated to more specific terms (7):
atg13, atg4b, atg4da, atg5, atg9b, snx30, snx7
